GO term: positive regulation of T cell differentiation
Species: Macaca mulatta
Database: Gene Ontology annotations
Description: Any process that activates or increases the frequency, rate or extent of T cell differentiation.
Identifier: GO:0045582
Synonyms: positive regulation of T lymphocyte differentiation; positive regulation of T-cell differentiation; positive regulation of T-lymphocyte differentiation; up regulation of T cell differentiation; up-regulation of T cell differentiation; upregulation of T cell differentiation
Parent terms: is a regulation of T cell differentiation; is a positive regulation of lymphocyte differentiation; is a positive regulation of T cell activation
Regulates: positively regulates T cell differentiation
Child terms with annotated genes: positive regulation of T cell differentiation in thymus (4); positive regulation of memory T cell differentiation (4); positive regulation of cytotoxic T cell differentiation (2); positive regulation of gamma-delta T cell differentiation (3); positive regulation of regulatory T cell differentiation (13); positive regulation of alpha-beta T cell differentiation (26); positive regulation of pro-T cell differentiation (1)
Aspect: biological process
Evidence codes: IBA biological aspect of ancestor; IEA electronic annotation

Genes annotated directly (1):
- IL36B (interleukin 36 beta): involved in, IBA

Genes annotated directly: involved in, IEA (11):
- IL4 (interleukin 4)
- RHOH (ras homolog family member H)
- ZAP70 (zeta chain of T cell receptor associated protein kinase 70)
- GATA3 (GATA binding protein 3)
- TAPBPL (TAP binding protein like)
- MDK (midkine)
- RAG1 (recombination activating 1)
- ZBTB1 (zinc finger and BTB domain containing 1)
- XBP1 (X-box binding protein 1)
- ZMIZ1 (zinc finger MIZ-type containing 1)
- PIK3R6 (phosphoinositide-3-kinase regulatory subunit 6)

Further genes annotated to more specific terms (43):
AMBRA1 ANXA1 AP3B1 BCL6 BRD2 CBFB CD46 DUSP10 EP300 FOXO3 FOXP3 GLI3 IHH IL18 IL23A IL4I1 KAT5 KLHL25 MALT1 MAMU-DRA NCKAP1L NKAP NLRP3 NXPE3 OPA1
PCK1 PRKCZ RARA RASGRP1 RHOA RUNX3 SART1 SHH SOCS1 SOCS5 SOX13 SOX4 TGFB1 TNFSF9 VNN1 VSIR ZBTB16 ZBTB7B
